# L-serine metabolic process (GO:0006563)

Organism: Homo sapiens
Source: miEAA, GO Annotations indirect mature

microRNAs (225):
hsa-let-7a-5p, hsa-let-7c-3p, hsa-miR-101-3p, hsa-miR-106b-3p, hsa-miR-1202, hsa-miR-1208, hsa-miR-122-3p, hsa-miR-122-5p, hsa-miR-1227-3p, hsa-miR-1234-3p, hsa-miR-124-3p, hsa-miR-125b-5p, hsa-miR-1271-3p, hsa-miR-129-5p, hsa-miR-1292-3p, hsa-miR-1303, hsa-miR-1304-3p, hsa-miR-1304-5p, hsa-miR-134-3p, hsa-miR-1343-3p, hsa-miR-1343-5p, hsa-miR-149-3p, hsa-miR-149-5p, hsa-miR-16-2-3p, hsa-miR-16-5p,
hsa-miR-1827, hsa-miR-186-5p, hsa-miR-1910-3p, hsa-miR-1914-3p, hsa-miR-193a-5p, hsa-miR-193b-3p, hsa-miR-195-3p, hsa-miR-203a-5p, hsa-miR-20b-3p, hsa-miR-214-5p, hsa-miR-218-5p, hsa-miR-219a-5p, hsa-miR-224-3p, hsa-miR-2467-3p, hsa-miR-2861, hsa-miR-296-3p, hsa-miR-3127-3p, hsa-miR-3136-3p, hsa-miR-3145-5p, hsa-miR-3150a-3p, hsa-miR-3163, hsa-miR-3174, hsa-miR-3175, hsa-miR-3177-5p, hsa-miR-3184-5p,
hsa-miR-3190-5p, hsa-miR-323b-3p, hsa-miR-324-5p, hsa-miR-335-3p, hsa-miR-340-5p, hsa-miR-34a-5p, hsa-miR-34b-3p, hsa-miR-34c-5p, hsa-miR-3606-5p, hsa-miR-3612, hsa-miR-3613-3p, hsa-miR-3614-5p, hsa-miR-3658, hsa-miR-3672, hsa-miR-3689d, hsa-miR-3691-3p, hsa-miR-371a-5p, hsa-miR-371b-5p, hsa-miR-372-5p, hsa-miR-373-5p, hsa-miR-377-5p, hsa-miR-3926, hsa-miR-3929, hsa-miR-3972, hsa-miR-423-3p,
hsa-miR-423-5p, hsa-miR-4257, hsa-miR-4265, hsa-miR-4267, hsa-miR-4271, hsa-miR-4278, hsa-miR-4282, hsa-miR-4296, hsa-miR-4302, hsa-miR-4322, hsa-miR-4421, hsa-miR-4428, hsa-miR-4444, hsa-miR-4445-5p, hsa-miR-4453, hsa-miR-4477a, hsa-miR-4478, hsa-miR-449a, hsa-miR-449b-5p, hsa-miR-4533, hsa-miR-4537, hsa-miR-4538, hsa-miR-455-3p, hsa-miR-4641, hsa-miR-4649-3p,
hsa-miR-4662a-3p, hsa-miR-4667-5p, hsa-miR-4695-5p, hsa-miR-4700-5p, hsa-miR-4713-5p, hsa-miR-4716-3p, hsa-miR-4722-5p, hsa-miR-4725-3p, hsa-miR-4726-3p, hsa-miR-4728-5p, hsa-miR-4729, hsa-miR-4747-5p, hsa-miR-4755-3p, hsa-miR-4763-5p, hsa-miR-4768-3p, hsa-miR-4778-5p, hsa-miR-4782-3p, hsa-miR-4786-5p, hsa-miR-483-5p, hsa-miR-485-5p, hsa-miR-486-3p, hsa-miR-496, hsa-miR-5006-5p, hsa-miR-508-3p, hsa-miR-508-5p,
hsa-miR-5093, hsa-miR-5186, hsa-miR-5192, hsa-miR-5194, hsa-miR-5196-5p, hsa-miR-522-3p, hsa-miR-548a-3p, hsa-miR-548ar-3p, hsa-miR-548az-3p, hsa-miR-548c-3p, hsa-miR-548e-3p, hsa-miR-548f-3p, hsa-miR-548g-3p, hsa-miR-548s, hsa-miR-550a-3-5p, hsa-miR-550a-5p, hsa-miR-550b-2-5p, hsa-miR-550b-3p, hsa-miR-5696, hsa-miR-5699-3p, hsa-miR-579-3p, hsa-miR-580-5p, hsa-miR-582-5p, hsa-miR-6086, hsa-miR-6134,
hsa-miR-615-3p, hsa-miR-616-5p, hsa-miR-625-5p, hsa-miR-627-5p, hsa-miR-629-3p, hsa-miR-636, hsa-miR-6499-3p, hsa-miR-650, hsa-miR-6500-3p, hsa-miR-6511a-5p, hsa-miR-6512-3p, hsa-miR-6514-3p, hsa-miR-6516-5p, hsa-miR-652-3p, hsa-miR-655-5p, hsa-miR-664b-3p, hsa-miR-665, hsa-miR-6720-5p, hsa-miR-6732-3p, hsa-miR-6732-5p, hsa-miR-6734-5p, hsa-miR-6735-3p, hsa-miR-6736-3p, hsa-miR-6738-5p, hsa-miR-6742-3p,
hsa-miR-6746-5p, hsa-miR-6756-3p, hsa-miR-6760-3p, hsa-miR-6763-5p, hsa-miR-6766-3p, hsa-miR-6771-3p, hsa-miR-6771-5p, hsa-miR-6780b-5p, hsa-miR-6783-3p, hsa-miR-6783-5p, hsa-miR-6785-5p, hsa-miR-6794-5p, hsa-miR-6805-5p, hsa-miR-6808-5p, hsa-miR-6811-3p, hsa-miR-6825-5p, hsa-miR-6832-3p, hsa-miR-6840-3p, hsa-miR-6849-3p, hsa-miR-6851-5p, hsa-miR-6852-5p, hsa-miR-6864-3p, hsa-miR-6867-3p, hsa-miR-6880-5p, hsa-miR-6883-5p,
hsa-miR-6884-5p, hsa-miR-6893-5p, hsa-miR-7-5p, hsa-miR-7106-5p, hsa-miR-7107-5p, hsa-miR-7114-5p, hsa-miR-7155-3p, hsa-miR-7160-5p, hsa-miR-765, hsa-miR-766-3p, hsa-miR-766-5p, hsa-miR-7847-3p, hsa-miR-7854-3p, hsa-miR-7856-5p, hsa-miR-7977, hsa-miR-8055, hsa-miR-8081, hsa-miR-8089, hsa-miR-921, hsa-miR-924, hsa-miR-92a-3p, hsa-miR-937-5p, hsa-miR-939-3p, hsa-miR-939-5p, hsa-miR-940
